Disease: neurodegeneration with brain iron accumulation 2A
Species: Rattus norvegicus
Database: Rat Genome Database disease ontology annotations
Description: A neurodegeneration with brain iron accumulation that has material basis in autosomal recessive inheritance of mutation in the PLA2G6 gene on chromosome 22q13.1 and is characterized by onset in the first 2 years of life.
Identifier: DOID:0110735
Synonyms: INAD; INAD1; infantile neuroaxonal dystrophy; Infantile neuroaxonal dystrophy 1; NBIA2A; neurodegeneration, PLA2G6-associated
Parent terms: is a autosomal recessive disease; is a neurodegeneration with brain iron accumulation
Evidence codes: ISO sequence orthology; ISS sequence or structural similarity

Genes annotated directly (2):
- Dock6 (dedicator of cytokinesis 6): ISO from ClinVar PMID:11727201
- Pla2g6 (phospholipase A2 group VI): ISO from OMIM; ISO from ClinVar PMID:16199547; ISO PMID:22934738; 1 more
